# NALOXONE

Organism: Homo sapiens
Source: Probes & Drugs

Targets (7):
- ARRB1 (arrestin beta 1): biochemical pActivity 7.17
- NPBWR1 (neuropeptides B and W receptor 1): biochemical pActivity 5.52
- OPRD1 (opioid receptor delta 1): biochemical pActivity 7.01
- OPRK1 (opioid receptor kappa 1): biochemical pActivity 8.23
- OPRL1 (opioid related nociceptin receptor 1): biochemical pActivity 8.85
- OPRM1 (opioid receptor mu 1): biochemical pActivity 8.85
- SIGMAR1 (sigma receptor chaperone 1): biochemical pActivity 5.46
